# FOXO4 (forkhead box O4)

Organism: Homo sapiens
Source: TFLink, small-scale evidence

Targets (10):
- SOD2 (superoxide dismutase 2): inferred by curator [KEGG_via_DoRothEA, TFe_via_DoRothEA, TRRUST]; PMID 21536589, 29087512, 22458515, 27899662
- TNFSF10 (TNF superfamily member 10): inferred by curator [KEGG_via_DoRothEA, TRRUST]; PMID 29087512, 23630076, 27899662
- HIF1A (hypoxia inducible factor 1 subunit alpha): inferred by curator [TRRUST]; PMID 12761217, 20136501, 29087512
- CREB1 (cAMP responsive element binding protein 1): inferred by curator [TRRUST]; PMID 20136501, 29087512
- PSMD11 (proteasome 26S subunit, non-ATPase 11): inferred by curator [TRRUST]; PMID 22972301, 29087512
- STK11 (serine/threonine kinase 11): inferred by curator [ORegAnno]; PMID 22412893, 26578589
- PPARGC1A (PPARG coactivator 1 alpha): inferred by curator [TFactS_via_DoRothea]; PMID 17390079, 22761861
- BCL6 (BCL6 transcription repressor): inferred by curator [KEGG_via_DoRothEA, TFe_via_DoRothEA, TRRUST]; PMID 22458515, 29087512, 11777915, 27899662
- RBL2 (RB transcriptional corepressor like 2): inferred by curator [KEGG_via_DoRothEA, TFactS_via_DoRothea, TFe_via_DoRothEA]; PMID 11884591, 22761861, 22458515, 27899662
- ANXA8 (annexin A8): inferred by curator [TFactS_via_DoRothea]; PMID 19376120, 22761861
